Organism: Homo sapiens
Source: DisGeNET, all sources
Class: Congenital Abnormality

Score 0.1 to 0.3 (19):
DLX5, DLX6, GLI3, HOXD13, KMT2A, RAD21, WNT10B, SEM1, SMC1A, TP63, BTRC, SMC3, NIPBL, DONSON, MBTPS2, SETD5, HDAC8, CYP26B1, EPS15L1

Score below 0.1, mostly text-mined (1):
- LMBR1 (limb development membrane protein 1)

Disease: Oligodactyly
UMLS: C3887496
